Organism: Homo sapiens
Source: Human Phenotype Ontology gene annotations
Further genes annotated only to more specific terms: 1190

Genes with this phenotype in their diseases (48):
- FLI1 (Fli-1 proto-oncogene, ETS transcription factor): Jacobsen syndrome (ORPHA:2308, occasional)
- NIPA2 (NIPA magnesium transporter 2): 15q11.2 microdeletion syndrome (ORPHA:261183, frequent)
- PEX5 (peroxisomal biogenesis factor 5): Neonatal adrenoleukodystrophy (ORPHA:44, very frequent)
- COL6A3 (collagen type VI alpha 3 chain): Ullrich congenital muscular dystrophy (ORPHA:75840, very frequent)
- COL6A2 (collagen type VI alpha 2 chain): Ullrich congenital muscular dystrophy (ORPHA:75840, very frequent)
- KDM1A (lysine demethylase 1A): Palatal anomalies-widely spaced teeth-facial dysmorphism-developmental delay syndrome (ORPHA:477993, frequent)
- EXT1 (exostosin glycosyltransferase 1): Trichorhinophalangeal syndrome type 2 (ORPHA:502, occasional)
- ZNHIT3 (zinc finger HIT-type containing 3): PEHO syndrome (ORPHA:2836, very frequent)
- RAD21 (RAD21 cohesin complex component): Trichorhinophalangeal syndrome type 2 (ORPHA:502, occasional)
- PEX1 (peroxisomal biogenesis factor 1): Neonatal adrenoleukodystrophy (ORPHA:44, very frequent)
- RMRP (RNA component of mitochondrial RNA processing endoribonuclease): Cartilage-hair hypoplasia (ORPHA:175, frequent)
- PEX6 (peroxisomal biogenesis factor 6): Neonatal adrenoleukodystrophy (ORPHA:44, very frequent)
- PEX26 (peroxisomal biogenesis factor 26): Neonatal adrenoleukodystrophy (ORPHA:44, very frequent)
- TRIM33 (tripartite motif containing 33): Dislocation of the hip-dysmorphism syndrome (ORPHA:2412, frequent)
- SF3B4 (splicing factor 3b subunit 4): Nager syndrome (ORPHA:245, frequent)
- NLRP3 (NLR family pyrin domain containing 3): Muckle-Wells syndrome (ORPHA:575, occasional)
- PEX12 (peroxisomal biogenesis factor 12): Neonatal adrenoleukodystrophy (ORPHA:44, very frequent)
- PEX3 (peroxisomal biogenesis factor 3): Neonatal adrenoleukodystrophy (ORPHA:44, very frequent)
- FGFR2 (fibroblast growth factor receptor 2): Jackson-Weiss syndrome (ORPHA:1540, frequent)
- PEX11B (peroxisomal biogenesis factor 11 beta): Neonatal adrenoleukodystrophy (ORPHA:44, very frequent)
- COL12A1 (collagen type XII alpha 1 chain): Ullrich congenital muscular dystrophy (ORPHA:75840, very frequent)
- SIN3A (SIN3 transcription regulator family member A): 15q24 microdeletion syndrome (ORPHA:94065, occasional)
- PEX16 (peroxisomal biogenesis factor 16): Neonatal adrenoleukodystrophy (ORPHA:44, very frequent)
- ANTXR1 (ANTXR cell adhesion molecule 1): GAPO syndrome (ORPHA:2067, frequent)
- RNU12 (RNA, U12 small nuclear): Craniosynostosis-anal anomalies-porokeratosis syndrome (ORPHA:85199, very frequent)
- TCF4 (transcription factor 4): Pitt-Hopkins syndrome (ORPHA:2896, very frequent)
- POLR1A (RNA polymerase I subunit A): Burn-McKeown syndrome (ORPHA:1200, occasional)
- TBX22 (T-box transcription factor 22): Abruzzo-Erickson syndrome (ORPHA:921, frequent)
- NXN (nucleoredoxin): Autosomal recessive Robinow syndrome (ORPHA:1507, occasional)
- PPP1CB (protein phosphatase 1 catalytic subunit beta): Noonan syndrome-like disorder with loose anagen hair (ORPHA:2701, occasional)
- PEX19 (peroxisomal biogenesis factor 19): Neonatal adrenoleukodystrophy (ORPHA:44, very frequent)
- PEX13 (peroxisomal biogenesis factor 13): Neonatal adrenoleukodystrophy (ORPHA:44, very frequent)
- ATP7A (ATPase copper transporting alpha): Menkes disease (ORPHA:565, very frequent)
- PEX10 (peroxisomal biogenesis factor 10): Neonatal adrenoleukodystrophy (ORPHA:44, very frequent)
- SHOC2 (SHOC2 leucine rich repeat scaffold protein): Noonan syndrome-like disorder with loose anagen hair (ORPHA:2701, occasional)
- PEX2 (peroxisomal biogenesis factor 2): Neonatal adrenoleukodystrophy (ORPHA:44, very frequent)
- DDX3X (DEAD-box helicase 3 X-linked): Toriello-Carey syndrome (ORPHA:3338, frequent)
- FIG4 (FIG4 phosphoinositide 5-phosphatase): Bilateral parasagittal parieto-occipital polymicrogyria (ORPHA:208441, occasional)
- TUBG1 (tubulin gamma 1): 15q11.2 microdeletion syndrome (ORPHA:261183, frequent)
- COL6A1 (collagen type VI alpha 1 chain): Ullrich congenital muscular dystrophy (ORPHA:75840, very frequent)
- BCOR (BCL6 corepressor): Oculofaciocardiodental syndrome (ORPHA:2712, frequent)
- PEX14 (peroxisomal biogenesis factor 14): Neonatal adrenoleukodystrophy (ORPHA:44, very frequent)
- ROR2 (ROR family WNT receptor 2): Autosomal recessive Robinow syndrome (ORPHA:1507, occasional)
- NIPA1 (NIPA magnesium transporter 1): 15q11.2 microdeletion syndrome (ORPHA:261183, frequent)
- TXNL4A (thioredoxin like 4A): Burn-McKeown syndrome (ORPHA:1200, occasional)
- TRPS1 (transcriptional repressor GATA binding 1): Trichorhinophalangeal syndrome type 2 (ORPHA:502, occasional)
- ZBTB20 (zinc finger and BTB domain containing 20): Intellectual disability-cataracts-calcified pinnae-myopathy syndrome (ORPHA:3042, very frequent)
- FGFR3 (fibroblast growth factor receptor 3): Crouzon syndrome-acanthosis nigricans syndrome (ORPHA:93262, occasional)

Phenotype: Abnormal palate morphology
Any abnormality of the palate, i.e., of roof of the mouth.
Identifier: HP:0000174
Synonyms: Abnormality of the palate; Abnormality of the roof of the mouth; Palatal anomaly; Palate abnormality
Parent terms: is a Abnormal oral cavity morphology
Child terms with annotated genes: Cleft palate (649); Narrow palate (224); High palate (850); Palate telangiectasia (2); Prominent median palatal raphe (2); Prominent palatine ridges (4); Palate fistula (13); Abnormal soft palate morphology (280); Abnormal hard palate morphology (84); Flat palate (1)
